Gene set: MP_DECREASED_LIPOGENESIS
Species: Mus musculus
Database: MSigDB 2026.2.Mm, Mammalian Phenotype Ontology
Description: any anomaly in the chemical reactions and pathways resulting in the formation of lipids that results in decreased formation of lipids
Exact source: MP:0020868

Members (10):
Abhd15 Acsl6 Akr1b8 Ccdc92 Cyth3 Gm16364 Ilrun Plaat1 Plpp6 Sar1b
